Organism: Homo sapiens
Source: miEAA, GO Annotations indirect mature

microRNAs (261):
hsa-miR-577 hsa-miR-2355-5p hsa-miR-548o-5p hsa-miR-548b-5p hsa-miR-3680-5p hsa-miR-548ar-5p hsa-miR-548am-5p hsa-miR-6777-3p hsa-miR-1275 hsa-miR-6791-3p hsa-miR-4651 hsa-miR-6754-3p hsa-miR-942-5p hsa-miR-548d-5p hsa-miR-607 hsa-miR-548bb-5p hsa-miR-5706 hsa-miR-1233-5p hsa-miR-19a-3p hsa-miR-4286 hsa-miR-7110-3p hsa-miR-367-5p hsa-miR-4799-3p hsa-miR-4525 hsa-miR-20a-5p
hsa-miR-3165 hsa-miR-4259 hsa-miR-625-3p hsa-miR-6837-3p hsa-miR-192-5p hsa-miR-6882-3p hsa-miR-105-5p hsa-miR-4300 hsa-miR-4778-5p hsa-miR-155-5p hsa-miR-4517 hsa-miR-8085 hsa-miR-6792-5p hsa-miR-1181 hsa-miR-6731-3p hsa-miR-548aw hsa-miR-1207-5p hsa-miR-6507-3p hsa-miR-548c-5p hsa-miR-1909-3p hsa-miR-3196 hsa-miR-148a-3p hsa-miR-4782-5p hsa-miR-92a-2-5p hsa-miR-4323
hsa-miR-7111-5p hsa-miR-548av-5p hsa-miR-17-5p hsa-miR-412-3p hsa-miR-3943 hsa-miR-559 hsa-miR-16-5p hsa-miR-548ae-5p hsa-miR-6820-5p hsa-miR-483-5p hsa-miR-1468-3p hsa-miR-4472 hsa-miR-93-5p hsa-miR-556-5p hsa-miR-3613-3p hsa-miR-5011-5p hsa-miR-505-3p hsa-miR-615-3p hsa-miR-548l hsa-miR-4480 hsa-miR-6778-3p hsa-miR-4665-5p hsa-miR-4743-3p hsa-miR-6745 hsa-miR-548a-5p
hsa-miR-605-3p hsa-miR-6718-5p hsa-miR-346 hsa-miR-3152-5p hsa-miR-548h-5p hsa-miR-548ad-5p hsa-miR-296-3p hsa-miR-876-3p hsa-miR-516b-5p hsa-miR-4795-3p hsa-miR-4276 hsa-miR-4756-3p hsa-miR-6728-3p hsa-miR-218-5p hsa-miR-6845-3p hsa-miR-548ap-5p hsa-miR-19b-3p hsa-miR-126-5p hsa-miR-5591-5p hsa-miR-142-5p hsa-miR-4493 hsa-miR-512-3p hsa-miR-22-3p hsa-miR-1251-5p hsa-miR-30d-3p
hsa-miR-4447 hsa-miR-762 hsa-miR-3664-5p hsa-miR-1229-3p hsa-miR-512-5p hsa-miR-4720-5p hsa-miR-6817-3p hsa-miR-1231 hsa-miR-6888-5p hsa-miR-223-5p hsa-miR-195-5p hsa-miR-649 hsa-miR-3191-5p hsa-miR-548i hsa-miR-519d-3p hsa-miR-9500 hsa-miR-15a-5p hsa-miR-4768-5p hsa-miR-632 hsa-miR-190a-3p hsa-miR-6722-3p hsa-let-7c-3p hsa-miR-3689d hsa-miR-548x-5p hsa-miR-5700
hsa-miR-6829-3p hsa-miR-497-3p hsa-miR-4723-5p hsa-miR-4745-5p hsa-miR-4460 hsa-miR-323a-5p hsa-miR-6077 hsa-miR-335-3p hsa-miR-6873-3p hsa-miR-6798-5p hsa-miR-548g-5p hsa-miR-1-3p hsa-miR-6736-5p hsa-miR-6740-3p hsa-miR-1245a hsa-miR-15b-5p hsa-miR-5195-5p hsa-miR-106b-5p hsa-miR-1287-3p hsa-miR-6809-3p hsa-miR-4789-3p hsa-miR-548ak hsa-miR-431-5p hsa-miR-625-5p hsa-miR-3128
hsa-miR-6870-5p hsa-miR-6766-5p hsa-miR-608 hsa-miR-483-3p hsa-miR-6778-5p hsa-miR-6868-5p hsa-miR-4744 hsa-miR-6769a-3p hsa-miR-7847-3p hsa-miR-920 hsa-miR-6793-5p hsa-miR-569 hsa-miR-30a-3p hsa-miR-5010-5p hsa-miR-4288 hsa-miR-8054 hsa-miR-27b-5p hsa-miR-548ay-5p hsa-miR-17-3p hsa-miR-5590-3p hsa-miR-6134 hsa-miR-1277-5p hsa-miR-8064 hsa-miR-100-5p hsa-miR-5588-5p
hsa-miR-140-5p hsa-miR-6827-5p hsa-miR-20b-5p hsa-miR-4468 hsa-miR-513a-5p hsa-miR-6833-3p hsa-miR-141-5p hsa-miR-6851-5p hsa-miR-548y hsa-miR-33a-5p hsa-miR-4509 hsa-miR-214-3p hsa-miR-208b-5p hsa-miR-548au-5p hsa-miR-27b-3p hsa-miR-586 hsa-miR-5001-5p hsa-miR-320a-3p hsa-miR-1293 hsa-miR-29a-3p hsa-miR-4524a-3p hsa-miR-548as-5p hsa-miR-34a-5p hsa-miR-124-3p hsa-miR-4481
hsa-miR-6880-5p hsa-miR-6783-5p hsa-miR-548ab hsa-miR-8485 hsa-miR-548aj-5p hsa-miR-4317 hsa-miR-6836-3p hsa-miR-7853-5p hsa-miR-21-5p hsa-miR-152-3p hsa-miR-1262 hsa-miR-1264 hsa-miR-4498 hsa-miR-6726-5p hsa-miR-6821-5p hsa-miR-6721-5p hsa-miR-3671 hsa-miR-548f-5p hsa-miR-561-3p hsa-miR-4483 hsa-miR-27a-3p hsa-miR-4536-5p hsa-miR-6756-5p hsa-miR-4708-5p hsa-miR-208a-5p
hsa-miR-548k hsa-miR-4492 hsa-miR-122-5p hsa-miR-548w hsa-miR-6731-5p hsa-miR-6126 hsa-miR-193b-3p hsa-miR-106a-5p hsa-miR-6090 hsa-miR-5684 hsa-miR-9-5p hsa-miR-6782-5p hsa-miR-8071 hsa-miR-335-5p hsa-miR-6853-3p hsa-miR-324-5p hsa-miR-30e-3p hsa-miR-1253 hsa-miR-5698 hsa-miR-578 hsa-miR-548j-5p hsa-miR-4763-3p hsa-miR-6081 hsa-miR-526b-5p hsa-miR-548aq-5p
hsa-miR-4639-5p hsa-miR-203b-5p hsa-miR-148b-3p hsa-miR-486-5p hsa-miR-4701-3p hsa-miR-3175 hsa-miR-363-5p hsa-miR-1299 hsa-miR-6757-3p hsa-miR-511-3p hsa-miR-6741-5p

microRNA set: regulation of tumor necrosis factor production (GO:0032680)
